Organism: Homo sapiens
Source: Enrichr library Rare Diseases AutoRIF ARCHS4 Predictions
Set type: genes associated with a disease
Resource: https://amp.pharm.mssm.edu/geneshot/

Genes (200):
ABRA, AC013461.1, ACO2, ACTA1, ACTN2, ACTN3, ADPRHL1, ADSS1, AGL, ALPK3, AMPD1, ANKRD2, ANKRD23, APOBEC2, ART1, ART3, ASB10, ASB11, ASB15, ASB2, ASB5, ATP2A1, ATP2A2, BIN1, C10orf71,
CA3, CACNA1S, CACNG1, CALML6, CAND2, CAP2, CASQ1, CASQ2, CAVIN4, CH17-472G23.4, CKM, CKMT2, CLIC5, CMYA5, COQ8A, CORO6, COX6A2, CSRP3, CTNNA3, DCAF6, DES, DHRS7C, DMD, DUSP13B, DUSP29,
ENO3, FABP3, FBP2, FBXO40, FHL1, FHL3, FHOD3, FILIP1, FITM1, FXYD1, FYCO1, GPD1L, HHATL, HJV, HRC, HSPB2-C11orf52, HSPB6, HSPB7, HSPB8, ITGA7, JPH1, JPH2, KBTBD12, KCNJ12, KIF1C,
KLHL31, KLHL38, KLHL40, KLHL41, LDB3, LDHD, LMOD2, LRRC14B, LRRC2, LRRC39, MAP4, MB, MFN2, MLIP, MYADML2, MYBPC1, MYBPC2, MYBPC3, MYF6, MYH1, MYH2, MYH7, MYL1, MYL11, MYL3,
MYLK2, MYO18A, MYO18B, MYOM1, MYOM2, MYOM3, MYOT, MYOZ1, MYOZ2, MYOZ3, MYPN, NEB, NEBL, NMRK2, NPY6RP, NRAP, NT5C1A, OBSCN, OGDH, PACSIN3, PDE4DIP, PDLIM3, PDLIM5, PEBP4, PERM1,
PFKM, PGAM2, PGM1, PLN, PLPP7, POPDC2, PPDPFL, PPP1R12B, PPP1R3A, PPP1R3C, PRKAA2, PRKAG3, PROB1, PTP4A3, PYGM, RBM24, RP11-766F14.2, RPL3L, RPL7P3, RYR1, S100A1, SCN4A, SCN5A, SEMA6C, SGCA,
SGCG, SH3BGR, SHISA4, SLC25A4, SLC41A1, SLN, SMCO1, SMPX, SMTNL1, SMTNL2, SMYD1, SNTA1, SORBS1, SPEG, SRL, SRPK3, STAC3, STYXL2, SVIL, SYNM, SYNPO, SYNPO2L, SYPL2, TACC2, TCAP,
TCEA3, TECRL, TMEM38A, TMEM52, TMOD4, TNNC1, TNNC2, TNNI1, TNNI2, TNNT1, TNNT3, TPM2, TRDN, TRIM54, TRIM63, TTN, TXLNB, UCP3, UNC45B, USP13, VGLL2, XIRP1, XIRP2, YIPF7, ZBTB47

Set: Minicore myopathy with external ophthalmoplegia
